Steap2
Mus musculus, miEAA, miRTarBase mature

microRNAs (16):
- mmu-miR-1187
- mmu-miR-1198-5p
- mmu-miR-207
- mmu-miR-3094-5p
- mmu-miR-3108-5p
- mmu-miR-425-5p
- mmu-miR-466a-5p
- mmu-miR-466d-5p
- mmu-miR-466e-5p
- mmu-miR-466i-5p
- mmu-miR-466k
- mmu-miR-466l-5p
- mmu-miR-466p-5p
- mmu-miR-489-3p
- mmu-miR-511-3p
- mmu-miR-692
